glutamine synthetase activity
Bos taurus, Gene Ontology annotations

Catalysis of the reaction: ATP + L-glutamate + NH4+ = ADP + H+ + L-glutamine + phosphate.

Identifier: GO:0004356
Synonyms: glutamate-ammonia ligase activity
Parent terms: is a ammonia ligase activity
Aspect: molecular function
Evidence codes: IBA biological aspect of ancestor; IEA electronic annotation; ISS sequence or structural similarity

Genes annotated directly (3):
- A0A3Q1M403: enables, IEA; IBA
- GLUL (glutamate-ammonia ligase): enables, IEA; ISS; IBA
- LGSN (lengsin, lens protein with glutamine synthetase domain): enables, IEA
